# abolished guanyl-nucleotide exchange factor activity

Organism: Schizosaccharomyces pombe
Source: PomBase single-locus phenotype annotations

A molecular function phenotype in which a guanyl-nucleotide exchange factor activity is absent.

Genes whose perturbation gives this phenotype (1):
- spo13 (protein Spo13): spo13-F77A (amino_acid_mutation, Not assayed or wild type, Enzyme assay data) PMID:20130084

Identifier: FYPO:0008290
Synonyms: abolished GEF activity
Parent terms: is a abnormal guanyl-nucleotide exchange factor activity
